Disease: Neu-Laxova syndrome 2
Species: Mus musculus
Database: Alliance of Genome Resources disease annotations
Description: A serine deficiency that is characterized by multiple fatal malformations including ichthyosis, microcephaly, central nervous system abnormalities, limb deformities, intrauterine growth restriction, proptosis, anasarca, and micrognathia, and has material basis in autosomal recessive inheritance of mutation in the PSAT1 gene on chromosome 9q21.1, causing issues producing the amino acid serine.
Identifier: DOID:0080075
Parent terms: is a serine deficiency; is a Multiple Abnormalities
Evidence codes: IEA electronic annotation

Associated genes (1):
- Psat1 (phosphoserine aminotransferase 1): implicated via orthology, IEA based on PSAT1 (Hsa), SER1 (Sce)
